ZNF705A (zinc finger protein 705A)
Homo sapiens, ChEA3 tissue library, breast

Content: genes co-expressed with the factor in samples of this tissue

Co-expressed genes (300):
SALL4P7, ALG3P1, PGBD4P4, RP11-281B1.2, POM121L12, RAX, SRSF9P1, RP11-564C4.4, DEFB129, RP13-60P5.2, MTCO1P44, RP11-414H17.2, AC138517.5, GAPDHP56, CTB-162E12.1, RP13-238N7.2, HSPD1P15, RP11-325K19.6, COX6CP5, RP11-565H13.3, BCRP6, MTND2P19, RARRES2P6, RPL7AP69, RP11-111E14.2,
MAS1LP2, UBALD2, SIX6, RP11-666A20.3, PRAMEF2, OR5B21, RPA2P1, VN1R11P, MTND1P27, KCTD15, DEFB125, AP000593.6, RP3-435K13.1, ZNF852, RP11-108N13.1, IGKV3-25, NDUFS6P1, OR52X1P, CTD-2319I12.3, RP3-445O10.1, BUD31P2, IGKV2-26, CTB-78O21.1, OR4A48P, RP11-241M13.2,
RP11-432N13.2, SGO1P2, RP11-638L3.2, AC007041.2, COX6CP1, DUSP29, DBIP1, RP1-232L24.1, RP11-40B20.1, RP11-641C17.3, NECAP1P1, PSMD7P1, RP11-163O19.3, OCM, RP11-688H10.1, RPS3AP30, AL121657.4, RP11-511B7.1, IFNA22P, GUSBP10, MORF4L1P5, MED28P4, PLA2G3, RP11-646J21.7, RP11-1021O19.2,
SETP22, RP11-175P19.2, FAM86MP, RP1-76C18.1, HOXA3, RP11-313I2.13, OR8G7P, DNAJA4, MIOX, AC245015.1, RP11-57B24.2, C6orf118, OR1N1, RPL21P103, A4GNT, RP4-791K14.2, ATG4AP1, KLF1, MRPS5P4, RP11-768G7.1, MTCO3P42, RPL32P33, ADAM7, API5P2, KYNUP3,
NELL1, RP11-212J19.1, KRTAP1-1, IGKV2D-26, GUSBP6, RPS26P5, SAMM50P1, UBBP2, RPL29P22, RP11-497J7.2, IGKV3D-25, HNRNPA3P3, OR7E26P, KRT25, PGAM1P13, TIMD4, KRT18P46, LINC02914, PBOV1, OOSP1P1, AC104306.4, VPS35L, PRAMEF1, SPATA31D3, ERN1,
TEDDM1, OR8H1, MC2R, AC013474.4, SNRPGP14, RP11-665C16.1, LCMT1, SEPHS1P4, AC007386.3, RP11-19H6.1, TRBV6-6, PSMA6P4, RP11-310A13.2, RPL22P18, LRRC71, FAM201B, RP11-42O15.2, AKAIN1, MYCLP1, PPP1R3A, RP11-386B13.1, RP11-404F10.6, RP11-1148O4.1, FAM86B1, REXO1L5P,
LINC03042, AC017079.3, IPO8P1, CTC-448F2.6, RP11-8P13.1, AC007875.2, PRTG, SPACA5B, RP11-641C17.1, ADAM20P2, RP11-215D10.1, AC090453.1, PRAMEF14, UBA7, NDUFAF4P3, KCNJ5-AS1, CYP4F35P, SIGLEC21P, TRAV21, IGLL1, RP4-654C18.1, GS1-259H13.7, AC133644.3, TEKT3, CFAP100,
CTD-2262B20.1, LCE1C, TRIM42, PDE4DIPP1, ELOCP19, CFAP20DC, THAP12P6, CELA3A, RP11-157D18.2, OR4A47, NUBPL, REC114, UGT2B25P, NDUFB4P6, RP11-274B18.3, TBC1D10A, OR2V1, RP11-313I2.5, MARK3P1, THNSL1, DAND5, TINAG, RP1-249H1.3, OR52M2P, TUSC2,
CHRNA2, B4GALT7, RP11-122C5.2, RP11-459D22.1, SLC14A2, RP11-81M19.1, SPANXN2, DRG1, MTCO1P48, CTXN2, CNBD2, OR4C4P, KRT8P40, KCNH7, RP11-145E5.5, ZNF165, ZNF622, RP11-793H13.12, SLC25A52, RP11-432M8.8, KCNA3, RP11-613M10.9, BMP15, TRIM77, RPL34P26,
SLC25A1P4, ST8SIA5, OR4A9P, GPR65, BEND7, OLAH, OR8S1, ZG16, RP11-603B24.6, RP11-514O12.4, RP11-261B23.2, TSPYL3, RP6-127F18.2, TMIGD2, STK32A, TRGV1, CTD-2647E9.1, CHMP1B, FHAD1, AC004066.2, RPL30P4, GRID2IP, EIF5AP2, LAMB4, SLC19A4P,
SAP18, EIF4BP9, RP11-241F15.5, RP11-522B15.6, AC005300.5, GBA3, RP1-217P22.2, AGBL4, TIMM44, BRI3BPP1, RP11-511H9.3, AC109631.1, KANSL1L, NIFK, PDE12, POU1F1, KYNUP1, STX1B, IGLL3P, OR4F17, DCTN2, RPL37P6, OR51H1, RP11-133K1.1, RP11-420K14.6,
CDX4, CFAP92, SH2D3A, PSAT1P2, TMEM150B, IGHVII-20-3, SPACA5, RP11-313M3.1, MTCO3P1, SNX31, KCNG4, ICOS, RP11-1396O13.13, RP4-581F12.1, ST18, RP11-124D2.7, TPI1P1, RP11-613C6.4, AC118758.1, AP3M1, OR4N1P, XAGE5, RP11-54C4.2, LETM1, OSTCP5
